Organism: Mus musculus
Source: CellMarker 2.0
Tissue: Colon
Condition: Colon Cancer

Marker genes (1):
- Prom1 (prominin 1): reported as CD133; review (PMID 32754274)

Cell type: Stem cell, Colon, Colon Cancer
Cell Ontology: CL:0000034
Papers: Stem cell programs in cancer initiation, progression, and therapy resistance. Theranostics 2020 (PMID 32754274)
